Organism: Homo sapiens
Source: Alliance of Genome Resources disease annotations
Evidence codes: IAGP association of genotype and phenotype; IEA electronic annotation

Associated genes (2):
- PROC (protein C, inactivator of coagulation factors Va and VIIIa): implicated, IAGP PMID:11434940; IAGP PMID:8845458; IAGP PMID:8128429
- SERPINE1 (serpin family E member 1): marker via orthology, IEA based on Serpine1 (Rno)

Disease: protein C deficiency
A thrombophilia that is characterized by recurrent venous thrombosis and that has material basis in heterozygous mutation in the PROC gene on chromosome 2q14.
Identifier: DOID:3756
Synonyms: Hereditary Thrombophilia Due To Protein C Deficiency; Protein C Deficiencies
Parent terms: is a autosomal dominant disease; is a thrombophilia; is a blood protein disease; is a Inherited Blood Coagulation Disease
Child terms with annotated genes: Congenital Thrombotic Disease, due to Protein C Deficiency (1)
